Organism: Drosophila melanogaster
Source: FlyEnrichr library GO Biological Process GeneRIF Predicted zscore
Set type: genes predicted for the term from their co-expression with genes already linked to it

Genes (17):
- Cap-H2 (Chromosome associated protein H2)
- fs(1)h (female sterile (1) homeotic)
- Ino80 (INO80 complex subunit)
- jumu (jumeau)
- kug (kugelei)
- kuz (kuzbanian)
- Lam (Lamin)
- PDZ-GEF (PDZ domain-containing guanine nucleotide exchange factor)
- pod1 (pod1 coronin)
- Psi (P-element somatic inhibitor)
- pzg (putzig)
- sd (scalloped)
- Src42A (Src oncogene at 42A)
- tara (taranis)
- Tollo (tollo)
- Wnt5 (Wnt oncogene analog 5)
- XNP (XNP)

Gene set: regulation of protein phosphorylation (GO:0001932)
